Organism: Homo sapiens
Source: miEAA, GO Annotations indirect mature

microRNAs (7):
- hsa-miR-128-3p
- hsa-miR-124-3p
- hsa-miR-3168
- hsa-miR-1295b-3p
- hsa-miR-148a-5p
- hsa-miR-1245b-5p
- hsa-miR-3142

microRNA set: positive regulation of skeletal muscle fiber differentiation (GO:1902811)
